# urate oxidase activity

Organism: Schizosaccharomyces pombe
Source: Gene Ontology annotations
Aspect: molecular function
Evidence codes: EXP inferred from experiment; IBA biological aspect of ancestor; IEA electronic annotation

Catalysis of the reaction: urate + O2 + H2O = 5-hydroxyisourate + H2O2.

Genes annotated directly (1):
- uro1 (uricase): enables, EXP PMID:24177583; IEA; IBA

Identifier: GO:0004846
Parent terms: is a oxidoreductase activity, acting on other nitrogenous compounds as donors, oxygen as acceptor
